dilated cardiomyopathy upregulated
Homo sapiens, miEAA, Published Diseases mature

microRNAs (79):
hsa-let-7d-3p, hsa-let-7e-3p, hsa-miR-1207-5p, hsa-miR-122-3p, hsa-miR-1225-5p, hsa-miR-1227-3p, hsa-miR-1228-5p, hsa-miR-1231, hsa-miR-124-3p, hsa-miR-1246, hsa-miR-1249-3p, hsa-miR-1255b-5p, hsa-miR-125a-3p, hsa-miR-1260a, hsa-miR-128-3p, hsa-miR-1286, hsa-miR-129-1-3p, hsa-miR-1303, hsa-miR-132-5p, hsa-miR-133b, hsa-miR-142-5p, hsa-miR-151a-3p, hsa-miR-152-3p, hsa-miR-1538, hsa-miR-1539,
hsa-miR-182-5p, hsa-miR-185-5p, hsa-miR-187-5p, hsa-miR-1908-5p, hsa-miR-1909-3p, hsa-miR-1914-3p, hsa-miR-194-5p, hsa-miR-19b-3p, hsa-miR-200b-5p, hsa-miR-22-3p, hsa-miR-224-5p, hsa-miR-25-5p, hsa-miR-28-5p, hsa-miR-296-5p, hsa-miR-302c-3p, hsa-miR-302c-5p, hsa-miR-30c-1-3p, hsa-miR-325, hsa-miR-330-5p, hsa-miR-340-5p, hsa-miR-346, hsa-miR-34b-5p, hsa-miR-373-3p, hsa-miR-379-3p, hsa-miR-433-3p,
hsa-miR-484, hsa-miR-486-3p, hsa-miR-510-5p, hsa-miR-518c-5p, hsa-miR-518f-3p, hsa-miR-519c-5p, hsa-miR-519e-5p, hsa-miR-520a-5p, hsa-miR-520d-5p, hsa-miR-548i, hsa-miR-551b-5p, hsa-miR-552-3p, hsa-miR-582-3p, hsa-miR-611, hsa-miR-622, hsa-miR-624-3p, hsa-miR-628-3p, hsa-miR-653-5p, hsa-miR-658, hsa-miR-662, hsa-miR-663a, hsa-miR-668-3p, hsa-miR-708-5p, hsa-miR-770-5p, hsa-miR-873-5p,
hsa-miR-892a, hsa-miR-920, hsa-miR-940, hsa-miR-944
